# RASGRP1

Organism: Homo sapiens
Source: Harmonizome dataset Pathway Commons Protein-Protein Interactions
Set type: interacting protein
Association: protein-protein associations from low-throughput or high-throughput protein-protein interaction data
Measurement: association by data aggregation

RAS guanyl releasing protein 1 (calcium and DAG-regulated). This gene is a member of a family of genes characterized by the presence of a Ras superfamily guanine nucleotide exchange factor (GEF) domain. It functions as a diacylglycerol (DAG)-regulated nucleotide exchange factor specifically activating Ras through the exchange of bound GDP for GTP. It activates the Erk/MAP kinase cascade and regulates T-cells and B-cells development, homeostasis and differentiation. Alternatively spliced transcript variants encoding different isoforms have been identified. Altered expression of the different isoforms of this protein may be a cause of susceptibility to systemic lupus erythematosus (SLE). [provided by RefSeq, Jul 2008] (NCBI Entrez Gene Database, 10125)

Genes (79):
- RYR3 (ryanodine receptor 3)
- NRAS (NRAS proto-oncogene, GTPase)
- ATP2B4 (ATPase plasma membrane Ca2+ transporting 4)
- TRPC3 (transient receptor potential cation channel subfamily C member 3)
- CACNA2D2 (calcium voltage-gated channel auxiliary subunit alpha2delta 2)
- MCOLN1 (mucolipin TRP cation channel 1)
- TRPV4 (transient receptor potential cation channel subfamily V member 4)
- HTR3B (5-hydroxytryptamine receptor 3B)
- CATSPER4 (cation channel sperm associated 4)
- TPCN1 (two pore segment channel 1)
- CATSPER1 (cation channel sperm associated 1)
- ATP2B1 (ATPase plasma membrane Ca2+ transporting 1)
- ITPR1 (inositol 1,4,5-trisphosphate receptor type 1)
- STIM1 (stromal interaction molecule 1)
- TRPC5 (transient receptor potential cation channel subfamily C member 5)
- MCOLN3 (mucolipin TRP cation channel 3)
- TRPC4AP (transient receptor potential cation channel subfamily C member 4 associated protein)
- FKBP1B (FKBP prolyl isomerase 1B)
- ITPR2 (inositol 1,4,5-trisphosphate receptor type 2)
- TRPM1 (transient receptor potential cation channel subfamily M member 1)
- PPM1B (protein phosphatase, Mg2+/Mn2+ dependent 1B)
- CACNG2 (calcium voltage-gated channel auxiliary subunit gamma 2)
- CACNA1D (calcium voltage-gated channel subunit alpha1 D)
- TRPM8 (transient receptor potential cation channel subfamily M member 8)
- TRDN (triadin)
- CATSPERB (catsper channel auxiliary subunit beta)
- TRPV3 (transient receptor potential cation channel subfamily V member 3)
- ORAI1 (ORAI calcium release-activated calcium modulator 1)
- CACNA1A (calcium voltage-gated channel subunit alpha1 A)
- CNGB1 (cyclic nucleotide gated channel subunit beta 1)
- RAP1A (RAP1A, member of RAS oncogene family)
- ATP2B2 (ATPase plasma membrane Ca2+ transporting 2)
- CLIC2 (CLIC family member 2)
- RRAS (RAS related)
- TRPM7 (transient receptor potential cation channel subfamily M member 7)
- RYR2 (ryanodine receptor 2)
- TRPM6 (transient receptor potential cation channel subfamily M member 6)
- DGKZ (diacylglycerol kinase zeta)
- VHL (von Hippel-Lindau tumor suppressor)
- HTR3D (5-hydroxytryptamine receptor 3D)
- TRPM3 (transient receptor potential cation channel subfamily M member 3)
- CACNA1E (calcium voltage-gated channel subunit alpha1 E)
- ATP2B3 (ATPase plasma membrane Ca2+ transporting 3)
- CACNA1C (calcium voltage-gated channel subunit alpha1 C)
- SRI (sorcin)
- CACNB1 (calcium voltage-gated channel auxiliary subunit beta 1)
- TRPC6 (transient receptor potential cation channel subfamily C member 6)
- TRPV1 (transient receptor potential cation channel subfamily V member 1)
- CATSPERG (catsper channel auxiliary subunit gamma)
- TRPA1 (transient receptor potential cation channel subfamily A member 1)
- TRPV6 (transient receptor potential cation channel subfamily V member 6)
- ITPR3 (inositol 1,4,5-trisphosphate receptor type 3)
- TRPM2 (transient receptor potential cation channel subfamily M member 2)
- TRPV5 (transient receptor potential cation channel subfamily V member 5)
- TRPC4 (transient receptor potential cation channel subfamily C member 4)
- HRAS (HRas proto-oncogene, GTPase)
- KRAS (KRas proto-oncogene, GTPase)
- TRPC1 (transient receptor potential cation channel subfamily C member 1)
- CACNB2 (calcium voltage-gated channel auxiliary subunit beta 2)
- TRPV2 (transient receptor potential cation channel subfamily V member 2)
- HTR3C (5-hydroxytryptamine receptor 3C)
- CACNG4 (calcium voltage-gated channel auxiliary subunit gamma 4)
- CATSPER3 (cation channel sperm associated 3)
- TPCN2 (two pore segment channel 2)
- CNGA1 (cyclic nucleotide gated channel subunit alpha 1)
- MCOLN2 (mucolipin TRP cation channel 2)
- CACNB3 (calcium voltage-gated channel auxiliary subunit beta 3)
- ABCB8 (ATP binding cassette subfamily B member 8)
- RAP1B (RAP1B, member of RAS oncogene family)
- CATSPER2 (cation channel sperm associated 2)
- CACNB4 (calcium voltage-gated channel auxiliary subunit beta 4)
- HTR3A (5-hydroxytryptamine receptor 3A)
- CATSPERD (catsper channel auxiliary subunit delta)
- P2RX1 (purinergic receptor P2X 1)
- CACNA2D3 (calcium voltage-gated channel auxiliary subunit alpha2delta 3)
- CACNA1B (calcium voltage-gated channel subunit alpha1 B)
- PRKCQ (protein kinase C theta)
- TRPC7 (transient receptor potential cation channel subfamily C member 7)
- RYR1 (ryanodine receptor 1)

Link: http://www.ncbi.nlm.nih.gov/gene/10125
